Gene set: HSPB3
Species: Homo sapiens
Database: Harmonizome dataset Pathway Commons Protein-Protein Interactions
Description: heat shock 27kDa protein 3. This gene encodes a muscle-specific small heat shock protein. A mutation in this gene is the cause of autosomal dominant distal hereditary motor neuropathy type 2C.[provided by RefSeq, Sep 2010] (NCBI Entrez Gene Database, 8988)
Link: http://www.ncbi.nlm.nih.gov/gene/8988
Set type: interacting protein
Association: protein-protein associations from low-throughput or high-throughput protein-protein interaction data
Measurement: association by data aggregation

Genes (21):
- ANP32A (acidic nuclear phosphoprotein 32 family member A)
- BBOX1 (gamma-butyrobetaine hydroxylase 1)
- HSPB2 (heat shock protein family B (small) member 2)
- HSPB8 (heat shock protein family B (small) member 8)
- LRIF1 (ligand dependent nuclear receptor interacting factor 1)
- LSM14B (LSM family member 14B)
- MED31 (mediator complex subunit 31)
- MED8 (mediator complex subunit 8)
- MRPL38 (mitochondrial ribosomal protein L38)
- NEFL (neurofilament light chain)
- NSMF (NMDA receptor synaptonuclear signaling and neuronal migration factor)
- OLFML3 (olfactomedin like 3)
- PRP4K (pre-mRNA processing factor kinase PRP4K)
- RAMP3 (receptor activity modifying protein 3)
- RBM48 (RNA binding motif protein 48)
- RIF1 (replication timing regulatory factor 1)
- RTL8A (retrotransposon Gag like 8A)
- SETDB1 (SET domain bifurcated histone lysine methyltransferase 1)
- TCAP (titin-cap)
- UNC119 (unc-119 lipid binding chaperone)
- ZZEF1 (zinc finger ZZ-type and EF-hand domain containing 1)
